type 2 immune response
Homo sapiens, Gene Ontology annotations

An immune response which is associated with resistance to extracellular organisms such as helminths and pathological conditions such as allergy, which is orchestrated by the production of particular cytokines, most notably IL-4, IL-5, IL-10, and IL-13, by any of a variety of cell types including T-helper 2 cells, eosinophils, basophils, mast cells, and nuocytes, resulting in enhanced production of certain antibody isotypes and other effects.

Identifier: GO:0042092
Parent terms: is a immune response
Child terms with annotated genes: T-helper 2 cell differentiation (5)
Aspect: biological process
Evidence codes: IBA biological aspect of ancestor; IDA direct assay; IEA electronic annotation; TAS traceable author statement

Genes annotated directly (8):
- BCL6 (BCL6 transcription repressor): involved in, IBA
- TRAF3IP2 (TRAF3 interacting protein 2): involved in, IEA
- IGHE (immunoglobulin heavy constant epsilon): involved in, IDA PMID:33840121; IDA PMID:8114916
- FCER1A (Fc epsilon receptor Ia): involved in, IDA PMID:8114916
- IL18 (interleukin 18): involved in, TAS PMID:11905033
- BCL6B (BCL6B transcription repressor): involved in, IBA
- IL10 (interleukin 10): involved in, TAS PMID:11244051
- IL4 (interleukin 4): involved in, TAS PMID:11676128

Further genes annotated to more specific terms (5):
BATF, GATA3, KMT2A, MEN1, MYB
